Organism: Drosophila melanogaster
Source: FlyEnrichr library GO Biological Process GeneRIF Predicted zscore
Set type: genes predicted for the term from their co-expression with genes already linked to it

Genes (70):
- grh (grainy head)
- hbs (hibris)
- tkv (thickveins)
- so (sine oculis)
- Itpr (Inositol 1,4,5,-trisphosphate receptor)
- obst-A (obstructor-A)
- if (inflated)
- Gli (Gliotactin)
- Pkn (Protein kinase N)
- Nrx-IV (Neurexin IV)
- Dad (Daughters against dpp)
- Ser (Serrate)
- ogre (optic ganglion reduced)
- Ncc69 (sodium chloride cotransporter 69)
- nuf (nuclear fallout)
- Nep2 (Neprilysin 2)
- Egfr (Epidermal growth factor receptor)
- ed (echinoid)
- PKD (Protein Kinase D)
- AdamTS-A (ADAM metallopeptidase with thrombospondin type 1 motif A)
- shf (shifted)
- rols (rolling pebbles)
- Cirl (Calcium-independent receptor for alpha-latrotoxin)
- dac (dachshund)
- salr (spalt-related)
- serp (serpentine)
- Sema2b (Semaphorin 2b)
- uif (uninflatable)
- Ptp10D (Protein tyrosine phosphatase 10D)
- Cad99C (Cadherin 99C)
- dally (division abnormally delayed)
- elB (elbow B)
- Kank (kank)
- wit (wishful thinking)
- sinu (sinuous)
- Nrg (Neuroglian)
- wnd (wallenda)
- Cad96Ca (Cadherin 96Ca)
- modSP (modular serine protease)
- CG17919 (uncharacterized protein)
- tsl (torso-like)
- B-H1 (BarH1)
- Dys (Dystrophin)
- knk (knickkopf)
- 18w (18 wheeler)
- jar (jaguar)
- lgs (legless)
- sas (stranded at second)
- bowl (brother of odd with entrails limited)
- vari (varicose)
- tnc (tenectin)
- Klp98A (Kinesin-like protein at 98A)
- heph (hephaestus)
- ds (dachsous)
- beta-Spec (beta Spectrin)
- fng (fringe)
- stan (starry night)
- Toll-7 (Toll-7)
- pk (prickle)
- sano (serrano)
- esn (espinas)
- Fas3 (Fasciclin 3)
- ft (fat)
- Gfat1 (Glutamine:fructose-6-phosphate aminotransferase 1)
- Dll (Distal-less)
- gukh (GUK-holder)
- fw (furrowed)
- qsm (quasimodo)
- GNBP3 (Gram-negative bacteria binding protein 3)
- fz2 (frizzled 2)

Gene list: cuticle hydrocarbon biosynthetic process (GO:0006723)
